Organism: Homo sapiens
Source: miEAA, GO Annotations indirect mature

microRNAs (201):
hsa-let-7a-5p, hsa-let-7b-5p, hsa-let-7c-5p, hsa-let-7d-5p, hsa-let-7e-5p, hsa-let-7f-5p, hsa-let-7g-5p, hsa-let-7i-5p, hsa-miR-1-3p, hsa-miR-103a-2-5p, hsa-miR-103b, hsa-miR-10a-5p, hsa-miR-1203, hsa-miR-1205, hsa-miR-1206, hsa-miR-1225-3p, hsa-miR-1252-3p, hsa-miR-125a-3p, hsa-miR-125a-5p, hsa-miR-1275, hsa-miR-1277-5p, hsa-miR-1297, hsa-miR-1305, hsa-miR-130a-3p, hsa-miR-132-3p,
hsa-miR-1321, hsa-miR-133a-3p, hsa-miR-149-3p, hsa-miR-153-5p, hsa-miR-155-5p, hsa-miR-16-5p, hsa-miR-17-5p, hsa-miR-181b-5p, hsa-miR-182-5p, hsa-miR-1827, hsa-miR-186-5p, hsa-miR-1909-3p, hsa-miR-190a-3p, hsa-miR-1910-3p, hsa-miR-1972, hsa-miR-198, hsa-miR-19a-3p, hsa-miR-19b-3p, hsa-miR-200c-3p, hsa-miR-202-3p, hsa-miR-203a-3p, hsa-miR-2053, hsa-miR-20a-5p, hsa-miR-21-5p, hsa-miR-211-3p,
hsa-miR-2392, hsa-miR-2467-3p, hsa-miR-26a-5p, hsa-miR-26b-3p, hsa-miR-26b-5p, hsa-miR-27b-3p, hsa-miR-296-5p, hsa-miR-297, hsa-miR-302c-5p, hsa-miR-3064-3p, hsa-miR-3065-5p, hsa-miR-30a-3p, hsa-miR-30a-5p, hsa-miR-30b-5p, hsa-miR-30c-5p, hsa-miR-30d-5p, hsa-miR-30e-5p, hsa-miR-3121-3p, hsa-miR-3133, hsa-miR-3149, hsa-miR-3163, hsa-miR-3179, hsa-miR-3182, hsa-miR-3202, hsa-miR-320c,
hsa-miR-329-3p, hsa-miR-335-3p, hsa-miR-335-5p, hsa-miR-33a-3p, hsa-miR-345-3p, hsa-miR-3529-3p, hsa-miR-3605-5p, hsa-miR-3609, hsa-miR-3612, hsa-miR-3614-3p, hsa-miR-362-3p, hsa-miR-363-5p, hsa-miR-3665, hsa-miR-377-5p, hsa-miR-379-3p, hsa-miR-380-3p, hsa-miR-3941, hsa-miR-3943, hsa-miR-3978, hsa-miR-410-3p, hsa-miR-411-3p, hsa-miR-425-5p, hsa-miR-4257, hsa-miR-4270, hsa-miR-4276,
hsa-miR-4284, hsa-miR-4302, hsa-miR-4313, hsa-miR-4418, hsa-miR-4441, hsa-miR-4450, hsa-miR-4458, hsa-miR-4465, hsa-miR-4495, hsa-miR-4500, hsa-miR-4525, hsa-miR-4528, hsa-miR-4533, hsa-miR-4537, hsa-miR-455-3p, hsa-miR-4637, hsa-miR-4651, hsa-miR-4652-3p, hsa-miR-4655-5p, hsa-miR-4665-5p, hsa-miR-4705, hsa-miR-4715-3p, hsa-miR-4723-5p, hsa-miR-4728-5p, hsa-miR-4739,
hsa-miR-4743-5p, hsa-miR-4747-5p, hsa-miR-4756-5p, hsa-miR-4776-3p, hsa-miR-4789-3p, hsa-miR-4789-5p, hsa-miR-487b-3p, hsa-miR-491-5p, hsa-miR-498-5p, hsa-miR-5003-5p, hsa-miR-5007-3p, hsa-miR-5010-5p, hsa-miR-5011-5p, hsa-miR-509-3-5p, hsa-miR-509-5p, hsa-miR-5196-5p, hsa-miR-548c-3p, hsa-miR-5585-3p, hsa-miR-567, hsa-miR-5680, hsa-miR-5683, hsa-miR-5697, hsa-miR-5698, hsa-miR-586, hsa-miR-603,
hsa-miR-608, hsa-miR-6086, hsa-miR-6125, hsa-miR-6132, hsa-miR-625-5p, hsa-miR-648, hsa-miR-6499-3p, hsa-miR-650, hsa-miR-6507-3p, hsa-miR-6511a-3p, hsa-miR-6511a-5p, hsa-miR-6511b-3p, hsa-miR-6511b-5p, hsa-miR-6516-5p, hsa-miR-657, hsa-miR-6722-3p, hsa-miR-6732-5p, hsa-miR-6733-3p, hsa-miR-6740-3p, hsa-miR-6745, hsa-miR-675-3p, hsa-miR-6752-5p, hsa-miR-6754-5p, hsa-miR-6756-5p, hsa-miR-6766-5p,
hsa-miR-6777-5p, hsa-miR-6785-5p, hsa-miR-6811-5p, hsa-miR-6825-5p, hsa-miR-6836-5p, hsa-miR-6842-5p, hsa-miR-6853-3p, hsa-miR-6857-5p, hsa-miR-6870-5p, hsa-miR-6883-5p, hsa-miR-6889-5p, hsa-miR-6894-5p, hsa-miR-7-1-3p, hsa-miR-7-2-3p, hsa-miR-7106-5p, hsa-miR-7110-5p, hsa-miR-7111-5p, hsa-miR-7113-5p, hsa-miR-766-5p, hsa-miR-7844-5p, hsa-miR-8084, hsa-miR-8485, hsa-miR-92a-2-5p, hsa-miR-92a-3p, hsa-miR-9500,
hsa-miR-98-5p

microRNA set: negative regulation of blood vessel endothelial cell proliferation involved in sprouting angiogenesis (GO:1903588)
